SLC6A15 (Homo sapiens): relations recorded in MSigDB transcription factor motif sets

SLC6A15 has its expression controlled by CEBPA; E4F1; MAX; MYC; PITX2; POU2F1; POU3F2; PRRX2; SP1.